SKRC31
Homo sapiens, Harmonizome dataset CCLE Cell Line Gene Expression Profiles

cell line derived from kidney (Cancer Cell Line Encyclopedia)

Set type: cell line
Association: gene-cell line associations by differential expression of gene across cell lines
Measurement: gene expression by microarray

High expression (353):
BHMT2, SLC2A4, PPFIA4, CTAGE11P, PFDN1, LMAN2, DAGLA, KRABD3, LHX5, LOC100126784, HSF4, PELO, DGCR5, UGT1A6, SLC6A18, ANKRD24, SCP2D1, TMEM9, PDE10A, LOC100506504, LINC00862, AK4, CD70, ANKS3, KLKB1,
NOL3, SPINK13, C5orf15, CCNJL, TMEM109, SLCO4C1, HIPK2, KCNK4, AMPD2, GRM4, GPHB5, SIPA1L3, BAZ1B, TMEM248, SEC24A, LOC100422737, ADAMTSL3, GAL3ST2, LINC00323, MAP7D3, TPI1, LRP12, RGS14, LOC100507311, SLC22A5,
ZNF281, TLR3, UROC1, LOC100505498, HK2, DSTNP2, WFIKKN1, RBPJL, BPIFA3, GNAT1, HARS2, CRYBB2P1, ST3GAL3, FAM149A, RBBP5, ARL6IP4, NTPCR, PERM1, POU5F1P3, LOC100287576, CRCP, SLFNL1, ARMC5, ADAMTS16, TRARG1,
CEACAM19, TBC1D21, DPYS, ZBTB41, LOC100507560, CFH, PROK1, DENND2A, BICC1, CFAP96, CES1P1, WWC1, ENPEP, LOC729970, TMUB1, AP1S1, ZNF395, DMGDH, DUOXA2, TTYH3, MAPK4, SLC37A3, NR3C1, EFCC1, NCOR2,
CLCNKB, SIRPA, RNF151, EPO, BARX2, AIRE, GFRA1, TNFAIP6, LRRC3, KIAA1614, RDH8, LINC01963, SLC35F3, SMIM15, TBC1D26, SLC12A9, GLS, RARRES2, CCL28, PDE6A, YWHAH, SCRT1, MYH9, TCAP, TRIM56,
YJEFN3, AKR1B1, CNN3, HYI, LCNL1, CHRNA4, PFKP, TMCC1, ADAMTS3, SCGB2B2, PF4V1, FABP7, LRRC61, ANGPT4, ARRDC3, C8orf74, EGLN1, MIDN, TSPAN17, ASPM, SPTBN5, TLCD4, ABLIM3, CA9, STAMBP,
LINC01554, ALKBH5, GLTPD2, HBM, HOXA3, LPCAT1, TBXAS1, CHRNG, IGHV4-34, APLN, SMTNL1, TENT4A, P4HA2, NBPF3, GLIS2, MIR3936HG, REM1, ANKRD11, UPB1, CMTM1, CCNP, PSD, COXFA4L2, ERGIC1, CRISPLD2,
LOC100506813, KRT3, PRSS53, CIMAP1D, CFAP221, PRELID1, C1QA, DDX41, MFSD6L, F12, COL23A1, HGFAC, SAP30, LOC91450, DCAF12L1, VRTN, ZP1, HDAC3, NR5A1, KCND1, PANX2, CDC73, GSTA1, MPPED1, SCUBE1,
SPACA4, RPL13P5, PCDHA10, DDT, C1orf35, BHMT, CARD10, POFUT2, TMEM45A, TYRO3P, RGR, AP3D1, TUBA4B, NUB1, TUBA4A, INSIG2, GRIN2B, EFNA5, FCN3, ADORA2A-AS1, CYP11B2, UBE2G2, ZC3H7B, STARD3NL, ZBED10P,
MT3, KLHDC10, TSSK6, LSMEM1, TGM6, NEK2, ZC3HC1, ALDOA, ANGPTL4, SNRPC, SLITRK4, PFKFB3, MYRF, LOC100507480, HMGXB3, EIF5A2, LOC100506870, NOS2, TSPAN16, SYT13, MRPL55, VWA5B1, MYOG, CREBBP, SSTR3,
MGAT3, SPART-AS1, LOC441204, OMP, PARD3, SYNGAP1, DNAJB6, TBC1D9B, GAL3ST1, OXER1, PICK1, ACTR3C, NDRG1, CYB5A, RNF115, DRC11, IGFN1, ABHD16B, CACNA1I, TSR3, HPCAL1, BRD9, SPPL2C, NPPA, SEC22B,
ADGRB1, NAP1L1, HOXA2, NR1H4, RIT1, STK32B, KRTAP5-9, CDH15, TTC1, CIB1, KCTD17, HOXD10, DCDC2B, ZRANB2-AS1, AHDC1, EVC, ITIH1, UGT2A3, CLK3, UGDH, KLHDC7A, ADORA1, SPACDR, SAR1B, EPDR1,
KCNE2, TPK1, POFUT4, ABCA17P, ARVCF, SLC22A31, GADD45B, DYNLL1, TOMM22, SHBG, TMEM101, CERT1, AFP, AHCYL1, LIF, UBA6, HTRA4, SUPT5H, TAMALIN, LRRN4, GUK1, PRLH, NEUROG1, GDF2, HDAC10,
PRX, PROCR, HIGD1B, GPR135, FHOD1, GPR31, NSUN6, TMEM184A, EPN1, CA12, SYNPO, FMR1, ACBD3, CRYBB3, TSPAN9, UBE2J2, TERF1, ARHGEF37, IL18R1, KRT78, JMJD6, ADAM32, FAT4, LOC285095, STX10,
NEU2, POU3F3, TCN2

Low expression (538):
BCAP29, MYOZ2, SMCHD1, GSKIP, RSPO2, TINF2, ABCA6, NRDE2, WDR25, THTPA, SPATA42, ABHD5, OR7D2, ZNF134, ZNF79, ZNF222, OR51E2, SLC39A9, ALDH6A1, RNF122, DNAJC9-AS1, TENM2, SMARCC1, ARMC8, YWHAE,
RPRD2, BRMS1L, POFUT3, PABIR1, INTS4P1, CYSLTR2, RFPL2, ZBTB26, TMEM256, H2AC15, PELP1, LINC00486, GP5, DEUP1, ENTPD4, ANAPC2, IRAG1-AS1, ATP8B4, C1orf56, LOC100505685, ZFYVE26, METTL16, DALRD3, DMAC2L, INVS,
PRKG2, SRR, ATXN3, KRTAP4-1, PIK3CA, AGR3, SDR39U1, NPHS2, PAPOLA, TTLL5, SETD2, TMEM185A, GRM6, ERFE, GIMAP6, ATE1, LOC100506489, SLC25A5-AS1, NRG4, BRAF, LOC100506125, ELSPBP1, POM121L9P, GABRB1, ZSCAN12P1,
ERP44, SURF1, LINC00518, LINC02915, KIAA1328, SH3GLB2, C1orf105, DCAF10, NEUROD1, DCXR, ABHD17B, BBLN, ELAVL2, AAAS, CALCOCO1, CYP19A1, UBQLN1, ERCC6L2, MAPK1IP1L, GSTZ1, IRF2BP1, TRAPPC1, SPTSSA, AP5M1, UBA5,
UHRF2, KRT24, ZC3H12B, NYNRIN, IL33, GABRA6, PRMT5-AS1, ARRB2, TMEM260, HIGD1A, EXOC5, SMC5, MSI2, ZNF2, CFAP418, VHL, EMCN, ELP1, FAM120AOS, STAG3, BBS5, TYW5, BTBD2, MBD6, FLJ32955,
TIMP4, ZNF561, ANKRD30A, THAP9, CARNS1, SALL2, SPRYD4, ABITRAM, PNLIPRP2, OGN, KIAA0586, ZBTB33, CAPN7, MRPS25, PCGF1, TIMM9, OXNAD1, PIGM, TIPARP-AS1, SLC27A4, BLOC1S1, DLST, MNT, GTF3C4, RABGGTA,
TOR1A, PLD5, PARS2, TEX10, SPRING1, ZNF587B, GABRG2, TTC39B, CAMSAP1, ZNF586, MRM3, KRABD5, SOCS4, ADAD1, SLCO1A2, ABRAXAS1, TDP1, C9orf85, STRN4, RC3H2, TECPR2, FBXL20, XPC, HOXD1, PRORP,
ALKBH1, ZC3H13, CIZ1, PHYHIPL, MAGEB2, SCG3, HEMGN, FBXO40, LRRC32, DENND1A, VPS52, H1-0, AGTR1, BANF1, TCEAL7, SORT1, WDR89, CLEC4D, PPP6C, THBS3, AKAP5, FBXW2, SPZ1, HSH2D, LINC00174,
TAAR3P, RABEP1, PBRM1, P2RY14, DAAM1, GABRA4, SNCG, ARG2, TIMM22, TRNT1, NCBP1, G6PC1, LOC100287015, ATM, SLC25A51, ATRIP, CNTN3, RNF146, RNASE6, MAPKAP1, ZNF750, ATP6V1G1, ETFBKMT, CTXN3, TOP6BL,
ZNF565, PPM1E, AKAP19, CCN4, LOC728175, PTPRA, RNF123, SOS2, ASTE1, IKZF5, UBAP2L, LILRP2, ZNF641, TAAR1, CFAP97D1, PPP1R3E, DBT, YLPM1, ST6GALNAC1, ZNF583, ZNF664, PPM1A, ST6GALNAC5, CGA, GPR183,
CAMTA2, AMZ2P1, ANKRD26, RBM18, MGC16275, CEACAM6, SPOUT1, CADM2, RAB39A, EMC6, DARS2, MRPS21, RNF20, ZFYVE21, COL6A6, RNASE2, CNTRL, CHURC1, DGLUCY, MS4A1, CBLN1, SLC71A2, LOC100505985, NFX1, TCEANC2,
FRAT2, OMA1, SIRT5, ALKBH6, ETFRF1, ZNF852, GLDN, ACP2, OXA1L, NAA30, SPATA2L, ZBTB3, KLHL28, GDF11, ATF6, ALG10, DHRS11, PLPP6, TRIR, C9orf43, MTA1, RFX4, OR51B2, LOC100507564, IQCB1,
HDHD2, ACSS3, NICOL1, FKBP1A, NEMP2, CT83, RAP1A, NR2C2, ZNF691, LOC100130264, YIPF4, MIR646HG, LOC100506172, ZNF551, LOC401463, WNK3, CPS1-IT1, OLR1, LINC00901, CPSF2, ABCA4, CTNS, DGKA, PRSS3, PLCD1,
SPAG5-AS1, OR1D2, CNBP, RNF167, LINC00488, AP4S1, LINC01148, KRABD2, SF3B4, CHODL, ZSCAN23, ZNF211, IGFL2, GTPBP8, ZNF490, PCSK2, PSEN1, KLHL3, LOC100130331, KLRF1, ZNF19, TRMT2B, SLC46A2, BTBD9, SCNN1G,
SLC35A5, GDAP2, IDI2-AS1, LOC100506999, GABPA, SCAPER, PPP1R10, TAGLN3, SLC6A14, GRIP2, GALNT15, MIGA2, MROH1, NCSTN, NOX4, ZNF575, CCNK, METTL4, LOC729506, FLJ37035, ISX, C2CD4A, OR6W1P, ZNF706, SLC41A3,
WDR20, SETMAR, ZC2HC1C, ANKRD34A, IKZF2, APTX, STX5, ASIC5, SHISA6, PTGES2, PCK2, ZNF417, NIBAN3, VAPA, TEX11, B3GALT1, PABIR3, LOC727924, IDH1-AS1, PPP4R3C, MAPK8IP1, TDRD1, CDNF, PRSS54, CENPI,
LOC100507250, CEP68, ABCG1, PP12613, ERI3, UBXN11, NMNAT2, VPS35, SLC25A25, TSTD2, KRABD1-AS1, DCAF15, MRPL50, ANKFY1, C9orf57, TEX2, MARK3, SH3PXD2A, KATNB1, CIMIP6, ST18, COQ4, NIN, ZNF385A, PIK3C2G,
CLASP2, NXPE4, CNOT1, LOC100507462, ARMCX4, PLK1, LOC100130219, AGO1, ZNF197, SERPINA2, RASA2, KCNAB1, MAMSTR, XDH, NOP14-AS1, INPP5B, KLC2, DICER1, DBR1, SNX31, ZNF416, EXOG, KHNYN, LYPD6B, NCOA2,
ANAPC13, PLPPR5, GBA2, GLRX5, NMBR, FEM1B, CYB5D2, FKBP1B, MKRN2, GALT, IDNK, ANXA9, CDH10, TMEM242, PPP2R2A, LINC00052, CTC1, CHD6, INSM1, ADIPOQ, ARL8B, ABCA9, RPGR, ENTPD5, LOC100272217,
KLHDC2, PIAS2, EID2, HELQ, TXNDC16, OR8G1, LYZ, TCP11L1, MAS1, CCDC32, ANO10, TTTY15, LHFPL5, SLC35A3, ETHE1, PCIF1, QTMAN, MGAT2, ANGEL1, SYT11, ZNF174, PPP1R21, RAET1E, SMIM7, NUCB1,
STX17, VIPAS39, ZMYM6, AK3, PCCB, SNRK, SMCR5, CH25H, ZBTB34, NSUN7, SCAI, AZI2, VNN2, FANCG, ZNF155, SRPK1, TMEM69, PHC3, SPATA7, DPH7, NAPA, FCF1, RAD51B, MAVS, PMCHL1,
FAM149B1, GTF3C5, ELAVL4, NHLRC2, PTPN2, MCL1, ZC3H3, TAF6L, ZNF223, CLUHP3, ZBTB14, LCP2, MYOT
